# muscle cell of abdominal 2 lateral transverse muscle 2

Organism: Drosophila melanogaster
Source: Alliance of Genome Resources curated wild-type expression

Any muscle cell (FBbt:00005074) that is part of some abdominal 2 lateral transverse muscle 2 (FBbt:00058538).

Genes expressed here (3):
- ap (apterous): (embryonic stage, in situ reporter) PMID:1524829
- drl (derailed): (embryonic stage 15, RNA in situ) PMID:8787750; (embryonic stage 14, immunohistochemistry) PMID:8787750; 6 more
- mtSSB (mitochondrial single stranded DNA-binding protein): (larval stage, immunohistochemistry) PMID:1460464

Identifier: FBbt:00000722
Synonyms: A2 LT2 cell
Parent terms: is a muscle cell of A1-7 lateral transverse muscle 2; is a abdominal 2 lateral transverse muscle cell; part of abdominal 2 lateral transverse muscle 2
